Organism: Mus musculus
Source: Mouse Genome Informatics, Mammalian Phenotype annotations of single-gene genotypes

Genes whose perturbation gives this phenotype (10):
- Agtr2 (angiotensin II receptor, type 2): Agtr2<tm1Tin>/Y PMID:15793237
- Apmap (adipocyte plasma membrane associated protein): Apmap<tm1.2Jgbs>/Apmap<tm1.2Jgbs> PMID:28559441
- Cdkn1a (cyclin dependent kinase inhibitor 1A): Cdkn1a<tm1Tyj>/Cdkn1a<tm1Tyj> PMID:15469964
- Cdkn1b (cyclin dependent kinase inhibitor 1B): Cdkn1b<tm1Ako>/Cdkn1b<tm1Ako> PMID:15469964
- Creb3 (cAMP responsive element binding protein 3): Creb3<Gt1Mbac>/Creb3<+> PMID:35637262
- Esr1 (estrogen receptor 1 (alpha)): Esr1<tm1Ksk>/Esr1<tm1Ksk> PMID:11070086
- Il11 (interleukin 11): Il11<tm1Moto>/Il11<tm1Moto> PMID:36424386
- Lep (leptin): Lep<m1Yst>/Lep<m1Yst> PMID:21151569
- Maf1 (MAF1 homolog, negative regulator of RNA polymerase III): Maf1<tm1.1Lnh>/Maf1<tm1.1Lnh> PMID:25934505
- Ncor2 (nuclear receptor co-repressor 2): Ncor2<Gt(RRM275)Byg>/Ncor2<+> PMID:20371609

Phenotype: increased white fat cell number
increase in the number of fat cells with light coloration and few mitochondria
Identifier: MP:0009130
Synonyms: increased white adipocyte cell number; increased white lipocyte cell number
Parent terms: is a abnormal white fat cell number
